Organism: Homo sapiens
Source: ChEA3 tissue library, other lower GI
Content: genes co-expressed with the factor in samples of this tissue

Co-expressed genes (300):
EFNA2, CDC42EP5, MMP15, AC009014.3, EFHD2, EXOC3, H1-10, BAHCC1, MISP, THRA, GNA11, AMN, NEURL1, CAPN15, SPNS2, ZER1, EPN1, ZFPM1, MYO18A, FBRSL1, FOXA3, PLEKHG6, GRK2, STK11, SYNPO,
CDX2, VILL, FEV, LRP5, ITPKA, FCGRT, MNX1, LMTK1, GPRIN2, NOP53, MMP28, PLCB3, CDK18, DGKQ, ANO9, EFNB1, CARD10, ACADS, EXOC3L4, DOK4, MIB2, CAMSAP3, NHERF1, DGKZ, GPR142,
TNFRSF14, GATA5, CAMK2G, CEP170B, URAD, SPEG, GUCD1, MGAT4B, ANKRD9, NCK2, NR2F6, RFLNA, NKX2-3, ESPN, CRAT, PHGR1, NRARP, DGAT1, SCAMP5, ASB2, TPRN, TFF3, RXRA, TMEM238, TINAGL1,
PPP1R1A, SACK1E, MICALL2, REEP6, ESRRA, SRC, GLTPD2, NECTIN1, STARD10, CDHR5, ARHGEF18, KIF1C, NEURL1B, KCNQ4, CMIP, MYH14, ABR, PLIN4, KCNH2, SLC25A23, CHRM4, ST14, ZNRF2P1, RPL7P3, TMEM150B,
PRAG1, SEPHS2, HEBP1, ARHGAP27, CAMK2N1, MAST3, OGDH, CEBPA, LGALS4, HPCAL1, CPSF1, CRYBA2, JPH2, MLXIPL, NEUROG3, RP11-80H5.5, ITGA7, SCN4B, ADAP1, CYP2S1, SCT, INSM1, GRAMD4, METRNL, AC007325.2,
NHSL3, VASP, TMEM176A, SLC9A3, B3GNT8, ARHGEF16, REG4, FHL1, SLC6A7, PCK2, RP11-434H6.2, GRIK5, PRDM16, NAGS, WNK2, CHP2, PHETA1, EHBP1L1, PRKCZ, DUSP26, DHRS11, USH1C, MAP3K11, DOT1L, SMTN,
MYRF, ABHD17A, HECTD3, FOXO6, PRKCD, INAVA, SLC39A5, HTRA3, FOXF2, SEMA4G, DVL1, MYO7B, REPIN1, PLEKHA6, ABCD1, CGN, IL17RE, CALM3, VIPR1, PITX1, BCAR1, AOC3, ATOH1, KIAA2013, PRAP1,
LMTK3, FURIN, GNG13, SACK1G, EPPK1, KHK, TACR2, ITPK1, HNF1A, CHMP4B, RAPGEFL1, B3GNT3, ARHGEF10L, ACSS1, MAPK3, RP11-77K12.7, SEMA3B, TNRC18, EPS8L2, AKAP1, KCNK5, PDK2, PRXL2B, PKP3, TPRG1L,
IL11RA, PTK2B, ACO2, ANKRD63, MINK1, EPS8L3, GAK, CRYL1, CREB3L3, NGEF, UCN3, ADGRL1, SOWAHA, FGFR4, PPP1R16A, SLC45A3, HR, TEF, RP11-524L6.2, MYL9, NPY4R2, ERBB2, C1orf115, ZNF865, SLC39A4,
EMILIN1, SDF4, ARRB2, NTN1, SORCS2, FOXP4, DDC, HSPB7, CDC42BPG, ACOT7, KLC4, SLC22A23, FA2H, ACSS2, AMH, PGM5, BTBD17, TJP3, CSNK1G2, CDX1, CYP4F12, VDR, INPP5J, SLC25A5, DHRS7C,
ITLN1, SEMA6C, PLXNA2, SIPA1L3, MYO15B, TSPAN7, RAVER1, RPS6KA1, CLIC1P1, CENPVL3, COL9A3, SFRP5, PXN, TMEM82, IRF2BPL, DCAF11, ACY3, ILRUN, MYO1D, MUC2, DAB2IP, RAP1GAP, ISL2, TMEM253, TRIL,
KIFC3, FOXF1, SRF, ERICH4, SPINK4, PEPD, SERPINB6, CORO7, C1QL1, PIK3C2B, GATA6, FAAH, SSTR5, AKT1, ACOX2, MSNP1, GLYCTK, BAIAP2L2, TSPAN18, PTPRH, SMIM24, CBLC, ANPEP, CNN1, GFRA3

Transcription factor: ZNF219 (zinc finger protein 219)
